Disease: Phenylketonuria, Maternal
Species: Homo sapiens
Database: DisGeNET, all sources
UMLS: C0085547
Class: Disease or Syndrome

Score 0.3 or more (1):
- PAH (phenylalanine hydroxylase)

Score 0.1 to 0.3 (5):
- CAT (catalase)
- G6PD (glucose-6-phosphate dehydrogenase)
- NEFH (neurofilament heavy chain)
- PSPH (phosphoserine phosphatase)
- HNF1A (HNF1 homeobox A)
